# Childhood obesity

Organism: Homo sapiens
Source: miEAA, MNDR precursor

microRNAs (2):
- hsa-mir-33a
- hsa-mir-107
